RHOXF2B (Rhox homeobox family member 2B)
Homo sapiens, ChEA3 tissue library, liver

Content: genes co-expressed with the factor in samples of this tissue

Co-expressed genes (300):
RHOXF2, PAGE2, PAGE2B, CT47A6, SSX3, RFPL4B, DSCR8, RP1-321E8.5, MAGEA6, MAGEA12, FKBP4P7, RPL18P13, SSX1, ZNF80, MAGEA3, CT47B1, FMR1NB, CT47A11, ACTBP8, CT45A6, MAGEA4, MAGEA2B, MAGEA5P, RP11-396M11.1, CT47A1,
NOC2LP2, CSAG1, MAGEA8, MAGEA10, PRSS38, SUB1P3, MAGEA1, MAGEA11, CLEC2L, FKBP4P6, CT45A5, GAGE10, CT45A3, CT45A1, AKR1C3, TUBA3C, MAGEA2, CSAG4, GTSF1, AC008268.2, CSAG2, MAGEA9B, IL15, OR4Q1P, RP4-725G10.3,
SNRPEP2, FTLP3, RP11-366M4.17, RP11-597K23.1, CH17-60O17.11, IGHVII-44-2D, CGRRF1, TUBA4B, CT45A10, PCID2, SSX4, SSX4B, PYY, HSPE1P3, CTAG1A, GAGE12E, FTLP2, SSX6P, SLC25A5P5, RP11-33A14.3, SLC18A1, HMGN2P16, RP11-640N20.9, RP11-559N14.6, LHCGR,
LDHAP5, CD177P1, RP4-765C7.2, RP13-77O11.8, SSX15P, RP11-173E2.1, AF111168.1, FTLP5, TRIM60, RP11-134G8.2, CSAG3, RIMS2, BRDT, RP11-314A20.1, LDHAP3, C5orf58, TYRL, RP11-153I24.5, RP3-406C18.2, VGF, TMEM145, RPL23AP75, HSPD1P18, RP11-339A11.1, ATP5F1AP1,
HNRNPCL4, UBE2SP1, AC007163.1, RP11-465N4.2, GAGE12H, NOC2LP1, RPSAP32, PPIAL4F, RARRES2P9, CARTPT, GAGE13, RP1-249H1.3, GAGE1, L2HGDH, PRPS1L1, AC017081.1, AC017081.3, DPY19L2P2, BTF3P5, RP11-136I14.3, SPESP1, SNRPEP7, TUBB8P7, XAGE1B, RP11-232L2.1,
REN, LVRN, RP11-754I20.1, RP11-64K7.1, ASS1P11, IGHV3-22, EIF4A1P4, AL590235.1, CTAG1B, EIF4A1P2, RP11-463H24.1, RP11-506B6.7, PSMC6, SSX5, NTS, KRT20, RPS26P35, TUFMP1, PDCL2, EIF4A1P10, AC243945.1, XAGE1A, IFITM8P, SPANXD, SENP3-EIF4A1,
FUCA2, TUBB1P1, VCPKMT, TUBBP6, PRAME, MAGEC2, STPG4, GAGE12J, LDHAP4, PAGE1, TPH2, PAGE5, MS4A13, DUXAP9, TM4SF19, AC010412.1, AC022405.1, CYCSP25, RP11-382M14.1, CHCHD2P4, LDHAP7, RPL30P3, CTD-2311B13.10, PMPCAP1, HMGN2P10,
NFU1P1, DMAC2L, IFITM2, TUBB4AP1, AC073333.1, REEP2, LAMP1, FTH1P4, RP11-118D22.3, NHP2P2, HMGN2, HNRNPCL2, VBP1, RP3-481A17.1, RPL12P17, RP11-382F24.1, DYNLL1P7, RP11-288E14.2, MED9, CRH, MTCYBP18, HMGN2P21, GRTP1, RNASE10, MAGEA9,
AC009120.8, HMGN2P11, SPATA31C2, MYT1L, TUBBP1, COCH, GABRR1, RPL3P2, RP11-10G15.4, RP11-959F10.5, RPS3AP9, RPL23AP84, AC009517.2, RP5-859M6.1, CD3D, RP11-10O17.1, RP11-308D16.2, TSSC2, RPL21P112, B9D1, GABRA2, EIF4A1P9, SMIM11, CD177, RP11-313M3.1,
AC084290.2, TIMM23, CA7, FRG1FP, GJB6, COMMD3-BMI1, CTD-2014B16.2, RP11-566K19.12, RP11-339B9.1, NDUFS5P2, NPM1P35, RP11-1134I14.2, TUBBP2, UBBP4, AC016739.2, RPL12P38, GAPDHP72, IHO1, IGHVII-30-43, ATP5F1EP2, HNRNPCL1, RP11-347H15.5, TULP3P1, AC007390.4, HMGN2P4,
NME6, RPL23AP21, BANF1P3, NPFFR2, AC011933.2, TAF9, GAGE2A, SERF1A, P2RX5-TAX1BP3, PPIAP11, HSP90AB2P, PSMA6P4, ALG1L1P, RPL24P2, B3GALT1, ZNF90P3, FTH1P16, ERGIC3, AL136097.1, RP11-331G2.6, POU6F2, RPL7P27, RP11-402G3.4, H2BC19P, ZNF595,
NXF2B, ZFP57, AC133141.1, PHB1P1, SSX2B, PRELID1P1, GPAT2, POLE4, GAPDHP41, CYCSP55, RPL7AP12, MCTS1, CTD-2026G22.1, HNRNPA1P19, TUBB2BP1, CTD-2515C13.1, GLB1L, RP11-408P14.1, KRT18P5, RP11-84H6.1, IFITM3, FOXN3P1, HNRNPA1P65, NRBF2P2, NACA4P
